Organism: Homo sapiens
Source: TFLink, small- and large-scale evidence

Targets (2):
NKX2-1 OTX2

Transcription factor: HOXB3 (homeobox B3)
